Gene list: maintenance of cell number (GO:0098727)
Species: Danio rerio
Database: FishEnrichr library GO Biological Process GeneRIF
Set type: genes linked to the term through PubMed papers that mention both

Genes (12):
- id2a (inhibitor of DNA binding 2a)
- amh (anti-Mullerian hormone)
- tbx20 (T-box transcription factor 20)
- nanog (nanog homeobox)
- nr2f1a (nuclear receptor subfamily 2, group F, member 1a)
- tbx2b (T-box transcription factor 2b)
- nlk1 (nemo-like kinase, type 1)
- ddx4 (DEAD-box helicase 4)
- hoxb4a (homeobox B4a)
- lmx1bb (LIM homeobox transcription factor 1, beta b)
- lmx1ba (LIM homeobox transcription factor 1, beta a)
- dmrt1 (doublesex and mab-3 related transcription factor 1)
